Organism: Homo sapiens
Source: miEAA, miRTarBase mature

microRNAs (10):
hsa-miR-1252-3p, hsa-miR-3179, hsa-miR-3646, hsa-miR-4635, hsa-miR-6126, hsa-miR-6759-3p, hsa-miR-6864-5p, hsa-miR-6882-5p, hsa-miR-7515, hsa-miR-9500

microRNA set: CLDN11
